corneal primordium
Danio rerio, ZFIN single-gene phenotypes, by affected structure or process

Portion of tissue that is part of the eye and gives rise to the mature, fully layered cornea.

Identifier: ZFA:0001688
Parent terms: is a anatomical entity; is a portion of tissue; part of eye
Aspect: zebrafish anatomy

Genes whose perturbation gives this phenotype (1):
- plod3 (procollagen-lysine, 2-oxoglutarate 5-dioxygenase 3): (endoplasmic reticulum morphology) plod3<vu222/vu222> ZDB-PUB-231111-3
